# hypermethioninemia with deficiency of S-adenosylhomocysteine hydrolase

Organism: Homo sapiens
Source: GenCC gene-disease validity submissions

Genes (1):
- AHCY (adenosylhomocysteinase): definitive (autosomal recessive, ClinGen) PMID:13641268 PMID:15024124; strong (autosomal recessive, Labcorp Genetics (formerly Invitae)) PMID:15024124 PMID:19177456; supportive (autosomal recessive, Orphanet) PMID:16435181; strong (autosomal recessive, PanelApp Australia) PMID:15024124 PMID:20852937

Identifier: MONDO:0013404
